Early Awakening
Homo sapiens, DisGeNET, all sources

UMLS: C0541798
Class: Mental or Behavioral Dysfunction

Score 0.3 or more (4):
- ADORA2A (adenosine A2a receptor)
- GABRB3 (gamma-aminobutyric acid type A receptor subunit beta3)
- LMX1B (LIM homeobox transcription factor 1 beta)
- MEIS1 (Meis homeobox 1)

Score below 0.1, mostly text-mined (6):
- CLOCK (clock circadian regulator)
- AHR (aryl hydrocarbon receptor)
- ETFA (electron transfer flavoprotein subunit alpha)
- MUC1 (mucin 1, cell surface associated)
- ROM1 (retinal outer segment membrane protein 1)
- TIMELESS (timeless circadian regulator)
